Organism: Mus musculus
Source: miEAA, miRTarBase mature

microRNAs (1):
mmu-miR-871-5p

microRNA set: Cxcl16
